GO term: piecemeal microautophagy of the nucleus
Species: Caenorhabditis elegans
Database: Gene Ontology annotations
Description: Degradation of a cell nucleus by microautophagy.
Identifier: GO:0034727
Synonyms: PMN
Parent terms: is a microautophagy; is a nucleophagy
Aspect: biological process
Evidence codes: IBA biological aspect of ancestor

Genes annotated directly: involved in, IBA (12):
atg-13, atg-2, atg-4.1, atg-4.2, atg-5, atg-7, atg-9, epg-7, lgg-3, T07F12.4, unc-51, Y105C5A.24
